Gene list: ATP-dependent microtubule motor activity, plus-end-directed (GO:0008574)
Species: Drosophila melanogaster
Database: FlyEnrichr library GO Molecular Function 2018
Set type: genes annotated to a Gene Ontology molecular function

Genes (30):
CG8407, Sdic4, CG32318, Klp67A, SdicC, unc-104, CG9313, CG13074, CG13930, Klp98A, CG1571, sw, Sdic3, Cdlc2, Dnai2, neb, cmet, Sdic2, Klp3A, Dic61B, CG10859, Khc, Klp61F, Kif3C, Klp10A,
cana, Kif19A, ctp, Sdic1, CG15701
